Organism: Homo sapiens
Source: DSigDB
Evidence: text mining of abstracts

Genes named with it (8):
- SARS2 (seryl-tRNA synthetase 2, mitochondrial): PMID 23025402, 20637591, 24424205, 24450422, 22755014
- SLC25A16 (solute carrier family 25 member 16): PMID 24499861, 22699707, 22022996, 24991490, 24673744, 21681578
- ITS: PMID 24761631, 21657065, 24563835, 23451494, 20545188, 22653580
- CYLD (CYLD lysine 63 deubiquitinase): PMID 24522336, 24090832, 20540047, 22512457, 21366283, 20402466
- DNER (delta/notch like EGF repeat containing): PMID 19761265, 21071146, 24857901, 21709346, 21133147, 21800608
- TCP1 (t-complex 1): PMID 24061359, 22091631, 21910941, 22650968, 23261633
- ALB (albumin): PMID 20598864, 24215358, 23603300, 20864116, 22791420, 23501728
- PHETA1 (PH domain containing endocytic trafficking adaptor 1): PMID 21776523, 24519627, 23011754, 24585724, 23374433, 24497044

Compound: Cetrimonium bromide
